Organism: Candida albicans SC5314
Source: Candida Genome Database phenotype annotations

Genes whose perturbation gives this phenotype (29):
- SSU81 (osmosensor): null, homozygous diploid, classical genetics PMID:35069494; null, homozygous diploid, classical genetics PMID:21375589
- ACE2 (DNA-binding transcription factor): null, homozygous diploid, classical genetics PMID:21375589
- KRE6 (beta-glucan synthesis-associated protein): null, homozygous diploid, classical genetics PMID:39636210
- SMT3 (SUMO family protein): repressible, heterozygous diploid, classical genetics PMID:21209325; null, homozygous diploid, classical genetics PMID:21209325
- CBK1 (serine/threonine protein kinase): null, homozygous diploid, classical genetics PMID:21375589
- PIS1: overexpression, homozygous diploid, classical genetics PMID:35227874
- IAH1 (isoamyl acetate-hydrolyzing esterase): null, heterozygous diploid, competitive growth PMID:17604452
- CRZ2 (Crz2p): overexpression, homozygous diploid, classical genetics PMID:29998470
- PTK2 (protein kinase): null, heterozygous diploid, competitive growth PMID:17604452
- PBS2 (mitogen-activated protein kinase kinase): null, homozygous diploid, classical genetics PMID:35069494
- HAC1 (transcription factor): null, homozygous diploid, classical genetics PMID:38989983; null, homozygous diploid, classical genetics PMID:18602013
- OCH1 (Och1p): null, homozygous diploid, classical genetics PMID:16263704
- RER2 (ditrans,polycis-polyprenyl diphosphate synthase): repressible, heterozygous diploid, classical genetics, repressing conditions (met/cys) PMID:24875421
- PRS1 (ribose phosphate diphosphokinase subunit): null, heterozygous diploid, competitive growth PMID:17604452
- MNN14 (Mnn14p): null, homozygous diploid, classical genetics PMID:23886038
- ROT2 (glucan 1,3-alpha-glucosidase ROT2): null, homozygous diploid, classical genetics PMID:17933909
- IRE1 (bifunctional endoribonuclease/protein kinase): reduction of function, heterozygous diploid, classical genetics PMID:42305016; null, homozygous diploid, classical genetics PMID:35069494; reduction of function, heterozygous diploid, classical genetics PMID:33403715; 3 more
- IFU5 (WW domain-containing protein IFU5): null, homozygous diploid, classical genetics PMID:31736226
- PDE2 (3',5'-cyclic-nucleotide phosphodiesterase): null, homozygous diploid, classical genetics PMID:17614954
- CWH41 (Cwh41p): null, homozygous diploid, classical genetics PMID:17933909
- ALG7 (UDP-N-acetylglucosamine--dolichyl-phosphate N-acetylglucosaminephosphotransferase): null, heterozygous diploid, competitive growth PMID:17604452
- CMD1 (calmodulin): null, heterozygous diploid, competitive growth PMID:17604452
- MSB2 (Msb2p): null, homozygous diploid, classical genetics PMID:21375589; null, homozygous diploid, classical genetics PMID:26749104
- YSY6: null, homozygous diploid, classical genetics PMID:29544880
- SSK1 (mitogen-activated protein kinase kinase kinase): null, homozygous diploid, classical genetics PMID:35069494
- PMT1 (dolichyl-phosphate-mannose-protein mannosyltransferase): null, homozygous diploid, classical genetics PMID:21375589
- HOG1 (mitogen-activated protein kinase): null, homozygous diploid, classical genetics PMID:35069494
- PMT4 (dolichyl-phosphate-mannose-protein mannosyltransferase): null, homozygous diploid, classical genetics PMID:21375589
- UBI4 (ubiquitin): null, homozygous diploid, classical genetics PMID:21269335

Phenotype: resistance to chemicals: decreased (tunicamycin)
Parent terms: is a resistance to chemicals: decreased
